Organism: Homo sapiens
Source: miEAA, NPInter mature

microRNAs (3):
- hsa-miR-1271-3p
- hsa-miR-182-3p
- hsa-miR-96-5p

microRNA set: RPL23AP2
